Organism: Rattus norvegicus
Source: Gene Ontology annotations
Aspect: biological process
Evidence codes: IEA electronic annotation; ISO sequence orthology; ISS sequence or structural similarity

Genes annotated directly (1):
- Ctsh (cathepsin H): involved in, ISS; IEA; ISO

Further genes annotated to more specific terms (2):
Celsr1 Vangl2

GO term: dichotomous subdivision of terminal units involved in lung branching
The process in which a lung bud bifurcates.
Identifier: GO:0060448
Synonyms: bud bifurcation involved in lung branching
Parent terms: is a dichotomous subdivision of an epithelial terminal unit; part of epithelial tube branching involved in lung morphogenesis
Child terms with annotated genes: orthogonal dichotomous subdivision of terminal units involved in lung branching morphogenesis (2); planar dichotomous subdivision of terminal units involved in lung branching morphogenesis (2)
